Organism: Homo sapiens
Source: ChEA3 tissue library, fibroblast
Content: genes co-expressed with the factor in samples of this tissue

Co-expressed genes (300):
SPIN2A, RP11-82H13.2, MSI2, SMARCE1P2, RP11-69M1.4, RPL21P104, GAPDHP47, RP11-288G3.3, MTND4P6, ZMYND8, RP13-585F24.1, TVP23A, KCNV1, RP3-522P13.1, CCDC163, MBOAT2, POLR2I, CEP170P1, HSPD1P2, DDX41, CHRNB4, EXD1, KRTAP5-4, ATMIN, MYO3B,
ANKUB1, SIGLEC14, LHCGR, DERA, SIGLEC15, KCNJ5, SEC31B, HSPD1P1, SLC22A9, RORB, EIF2S2P5, SARDH, ADIPOQ, INAVA, FRMD8, RP11-26H16.1, RP4-583P15.15, NDUFB4P11, TATDN3, TM4SF19, RPL30P11, RP11-819M15.2, GGT7, CDHR3, KCNRG,
PIGL, DNAJC19P9, CPSF3, DDB2, IQCE, CIRSR, RP11-118F2.2, ZNF382, RP11-267J23.1, RAB7B, LRRC8E, ACTMAP, SUCLG1, PROM2, RAB29, RP11-507E23.1, GPR75-ASB3, HLA-DQB1, TMEM130, RP11-248J23.5, MEX3B, RPL12P2, CTC-454I21.3, RPL21P119, TMEM80,
BCAS1, ZNF275, TEKT2, SFT2D3, KATNAL1, FRG1KP, RPL21P131, RAB5A, CFAP68, POLR1E, COX7C, PCDH11Y, NACC2, LRRC36, GIPR, CAPNS1, FRMD1, AKT2, TPK1, FAHD2CP, SEMA4G, SCN11A, CMAS, OLAH, CORO7,
ARID1B, CDCA4, PPHLN1, DDX55, CD209, ZNF154, VIPR2, CYP3A4, SDCBP2, RP11-346I3.2, Z97634.3, TRIM14, ZNF252P, HSPD1P7, RP11-439L8.2, RP3-393E18.1, PBLD, SSH2, XKR5, TICAM1, ENPP3, SLC19A4P, MPEG1, TAB3, RBM20,
PAQR5, RP5-864K19.6, KCTD2, INMT, KCTD19, HSD17B10, RPS7P11, ADK, PRELID2, PPP1R13B, ELOVL2, TMTC4, CTCFL, AC073551.1, RP11-302I18.1, ZNF641, ANKRD37, SPATA31C1, G6PC1, TBL1X, MTND4P35, CHRNE, HRH4, TRIM73, NOS1,
MESD, PMS1, FBXO15, AP000347.4, MAP4K1, PRSS27, MTCO1P22, ASTN2, LRRIQ1, TMED4, PLA2G4B, SPN, PAPOLA, PDLIM3, PCDHGA1, NUCKS1P1, ZNF765, CYB5A, CDC42EP2, ZDHHC9, INTS10, CDC20B, IRF5, TMEM143, TBC1D30,
ZNF853, PIP5KL1, HNRNPA3P4, STRIP1, KLHL6, TPSB2, SDS, FRRS1, RPL15P3, MAP7D3, RUNDC3A, HTATIP2, MCUR1, NDUFA3, COX5A, TEDDM1, UBXN2A, MOCS1, ANKRD16, PRND, SIKE1, PDE6B, MRPL14, GALNT4, MBL1P,
MDM4, HRH1, HCAR1, IFI27, GSTT4, CDK19, IZUMO2, YWHAQP5, NFAM1, KLHL20, PBOV1, MED15P9, ZNF787, CLEC7A, ZNF843, UGT8, MATK, RP11-597G23.1, NAF1, SDHAF3, BCAT2, CLEC16A, RP11-480I12.9, CCDC88B, MRLN,
TLCD3B, GTF2H3, SLX1B, TMEM266, UEVLD, LRRC49, AC009302.2, TESPA1, ZNF213, CAMK2N1, CHMP4C, SYNRG, MTMR12, LRRC58, KRT42P, GVQW1, ARHGEF38, SUMF2, ZGPAT, ZNF90P1, AKAP5, RP11-2I17.1, ZP3, DOCK8-AS1, GP2,
DNAJC12, NUBP2, MAP3K12, SLC25A26, TMEM78, AKAP7, GPBP1, ARL10, NVL, ADGRF1, SPACA9, NFKBIB, EIF1AXP1, DNAH7, SUCLG2, RP11-172F4.2, ZNF566, RGPD1, KCNK3, RP4-635E18.9, ZNF551, SLC19A3, EIF4G3, COL19A1, SHROOM2,
ZC3H12D, TERB1, PIGG, SEMA4C, APOBEC3A, TCTN1, MAP3K13, TMEM187, TSLIG1, DCTN4, ISG20L2, BCORP1, RP11-486A14.1, CD22, IK, MKRN9P, ZNF595, FLG2, INTS8, L3MBTL1, DNAAF10, RP13-198D9.4, CASP16P, PLEKHA1, SULT2A1

Transcription factor: PROX2 (prospero homeobox 2)
